Curated Gene Ontology annotations of one organism
Evidence codes: IDA direct assay; ISS sequence or structural similarity

4 iron, 4 sulfur cluster binding (molecular function, GO:0051539)
- gene 18 (Tail tip protein L): enables, IDA PMID:23542343

host cell cytoplasm (cellular component, GO:0030430)
- gene 19 (Tail tip assembly protein K): located in, ISS
- gene 11 (Tail completion protein): located in, ISS
- gene 12 (Tail tube terminator protein): located in, ISS
- gene 10 (Head-tail joining protein): located in, ISS
- gene 17 (Tail tip protein M): located in, ISS
- gene 20 (Tail tip assembly protein I): located in, ISS
- gene 18: located in, ISS

Organism: Escherichia phage N15
